Organism: Macaca mulatta
Source: Gene Ontology annotations
Aspect: biological process
Evidence codes: IEA electronic annotation

Genes annotated directly (1):
- ABCB10 (ATP binding cassette subfamily B member 10): involved in, IEA

GO term: export from the mitochondrion
The directed movement of substances from the mitochondrion to the cytosol.
Identifier: GO:0170037
Parent terms: is a mitochondrial transmembrane transport
